GO term: response to disaccharide
Species: Mus musculus
Database: Gene Ontology annotations
Description: Any process that results in a change in state or activity of a cell or an organism (in terms of movement, secretion, enzyme production, gene expression, etc.) as a result of a disaccharide stimulus.
Identifier: GO:0034285
Synonyms: response to disaccharide stimulus
Parent terms: is a response to carbohydrate
Child terms with annotated genes: response to sucrose (4); cellular response to disaccharide stimulus (1)
Aspect: biological process
Evidence codes: IMP mutant phenotype

Genes annotated directly (1):
- Naglu (alpha-N-acetylglucosaminidase (Sanfilippo disease IIIB)): acts upstream of or within, IMP PMID:26607664

Further genes annotated to more specific terms (4):
- Gria1 (glutamate receptor, ionotropic, AMPA1 (alpha 1))
- Khk (ketohexokinase)
- Calcrl (calcitonin receptor-like)
- Oxt (oxytocin)
